Organism: Drosophila melanogaster
Source: Gene Ontology annotations
Aspect: molecular function
Evidence codes: IBA biological aspect of ancestor

Genes annotated directly (1):
- CG10898 (uncharacterized protein): enables, IBA

GO term: 8-oxo-GDP phosphatase activity
Catalysis of the reaction 8-oxo-GDP + H2O = 8-oxo-GMP + phosphate.
Identifier: GO:0044716
Parent terms: is a nucleoside diphosphate phosphatase activity
